# medulloblastoma

Organism: Homo sapiens
Source: Rat Genome Database disease ontology annotations
Evidence codes: EXP inferred from experiment; IAGP association of genotype and phenotype; IEP expression pattern; ISO sequence orthology; ISS sequence or structural similarity

An infratentorial cancer that is located in the lower part of the brain and is a type of primitive neuroectodermal tumor.

Genes annotated directly (66):
- KDM4B (lysine demethylase 4B): EXP from CTD PMID:19270706; IEP PMID:19270706
- HIC1 (HIC ZBTB transcriptional repressor 1): EXP from CTD PMID:18347096
- PRMT5 (protein arginine methyltransferase 5): EXP from CTD PMID:31694585
- MYC (MYC proto-oncogene, bHLH transcription factor): EXP from CTD PMID:19270706
- SMO (smoothened, frizzled class receptor): ISS from MouseDO | treatment, ISO PMID:22084163
- PRAME (PRAME nuclear receptor transcriptional regulator): EXP from CTD PMID:16179254
- GSTT1 (glutathione S-transferase theta 1): IAGP PMID:18952980
- STRADA (STE20 related adaptor alpha): EXP from CTD PMID:21652733
- PRKAR1A (protein kinase cAMP-dependent type I regulatory subunit alpha): IAGP from ClinVar PMID:26822237
- KDM4C (lysine demethylase 4C): EXP from CTD PMID:19270706; IEP PMID:19270706
- SUFU (SUFU negative regulator of hedgehog signaling): EXP from CTD; IAGP from ClinVar; IAGP from OMIM; 13 more
- EHMT1 (euchromatic histone lysine methyltransferase 1): EXP from CTD PMID:19270706
- PTCH1 (patched 1): EXP from CTD PMID:18347096; IAGP from ClinVar PMID:16301862; IAGP from ClinVar PMID:25741868; 2 more
- AKT3 (AKT serine/threonine kinase 3): IAGP from ClinVar PMID:18813315
- BRD3 (bromodomain containing 3): EXP from CTD PMID:24231268
- S100A4 (S100 calcium binding protein A4): EXP from CTD PMID:17579622
- APC (APC regulator of Wnt signaling pathway): EXP from CTD PMID:7661930; IAGP PMID:17238184
- BRD4 (bromodomain containing 4): EXP from CTD PMID:24231268
- CCND1 (cyclin D1): ISO PMID:16943274
- PIK3CG (phosphatidylinositol-4,5-bisphosphate 3-kinase catalytic subunit gamma): EXP from CTD PMID:21652733
- RASSF1 (Ras association domain family member 1): EXP from CTD PMID:21880625
- FLI1 (Fli-1 proto-oncogene, ETS transcription factor): EXP from CTD PMID:19270706
- DDX3X (DEAD-box helicase 3 X-linked): EXP from CTD PMID:27058758; IAGP from ClinVar; IAGP from ClinVar PMID:22722829; 1 more
- WRN (WRN RecQ like helicase): IAGP from ClinVar PMID:16673358
- ARID1B (AT-rich interaction domain 1B): IAGP from ClinVar PMID:25741868
- BRD2 (bromodomain containing 2): EXP from CTD PMID:24231268
- DNMT1 (DNA methyltransferase 1): EXP from CTD PMID:19155313
- S100A6 (S100 calcium binding protein A6): EXP from CTD PMID:17579622
- ERBB2 (erb-b2 receptor tyrosine kinase 2): EXP from CTD PMID:20168248
- KAT6A (lysine acetyltransferase 6A): EXP from CTD PMID:19270706
- CTNNB1 (catenin beta 1): EXP from CTD; IAGP from OMIM; IAGP from ClinVar PMID:10072352; 5 more
- CDK9 (cyclin dependent kinase 9): EXP from CTD PMID:31594641
- SCG5 (secretogranin V): EXP from CTD PMID:17334394
- IRS2 (insulin receptor substrate 2): EXP from CTD PMID:19270706
- SMYD4 (SET and MYND domain containing 4): EXP from CTD PMID:19270706
- MYCL (MYCL proto-oncogene, bHLH transcription factor): EXP from CTD PMID:19270706
- L3MBTL2 (L3MBTL histone methyl-lysine binding protein 2): EXP from CTD PMID:19270706
- DICER1 (dicer 1, ribonuclease III): IAGP from ClinVar PMID:25741868
- TSC2 (TSC complex subunit 2): IAGP PMID:11603814
- SCML2 (Scm polycomb group protein like 2): EXP from CTD PMID:19270706
- VAV1 (vav guanine nucleotide exchange factor 1): EXP from CTD PMID:19270706
- RAD50 (RAD50 double strand break repair protein): IAGP from ClinVar PMID:19409520
- MYCN (MYCN proto-oncogene, bHLH transcription factor): EXP from CTD PMID:19270706
- MPL (MPL proto-oncogene, thrombopoietin receptor): EXP from CTD PMID:19270706
- CDK6 (cyclin dependent kinase 6): EXP from CTD PMID:19270706 | disease progression, IEP PMID:16314645
- GSTM1 (glutathione S-transferase mu 1): IAGP PMID:18952980
- PTCH2 (patched 2): EXP from CTD; IAGP from OMIM; IAGP from ClinVar PMID:25741868
- SMARCA4 (SWI/SNF related BAF chromatin remodeling complex subunit ATPase 4): IAGP from ClinVar PMID:21163964
- STAT3 (signal transducer and activator of transcription 3): EXP from CTD PMID:19001435
- ELP1 (elongator acetyltransferase complex subunit 1): EXP from CTD; IAGP from ClinVar; IAGP from OMIM; 5 more
- GPR161 (G protein-coupled receptor 161): EXP from CTD; IAGP from ClinVar; IAGP from OMIM; 2 more
- ESR2 (estrogen receptor 2): EXP from CTD PMID:21351254
- L3MBTL3 (L3MBTL histone methyl-lysine binding protein 3): EXP from CTD PMID:19270706
- OTX2 (orthodenticle homeobox 2): EXP from CTD PMID:19270706
- RET (ret proto-oncogene): IAGP from ClinVar PMID:11436122
- IFNG (interferon gamma): ISS from MouseDO
- CTCF (CCCTC-binding factor): IAGP from ClinVar PMID:24130125
- TP53 (tumor protein p53): IAGP from ClinVar PMID:12826609; ISO PMID:10783170 | disease progression, IEP PMID:11451203
- ATOH1 (atonal bHLH transcription factor 1): EXP from CTD PMID:18347096
- CCNE1 (cyclin E1): EXP from CTD PMID:19270706
- S100A10 (S100 calcium binding protein A10): EXP from CTD PMID:17579622
- NONO (non-POU domain containing octamer binding): IAGP from ClinVar PMID:25741868
- SKP2 (S-phase kinase associated protein 2): EXP from CTD PMID:19270706
- RB1 (RB transcriptional corepressor 1): IAGP from ClinVar PMID:25741868; ISO PMID:10783170
- PDGFRA (platelet derived growth factor receptor alpha): EXP from CTD PMID:19270706 | severity, IEP PMID:25576913
- BRCA2 (BRCA2 DNA repair associated): EXP from CTD; IAGP from OMIM; IAGP from ClinVar PMID:1044354; 28 more

Genes annotated directly: IAGP from ClinVar (4):
- ANK3 (ankyrin 3)
- ARID1A (AT-rich interaction domain 1A)
- FOXO3 (forkhead box O3)
- TUBB4A (tubulin beta 4A class IVa)

Further genes annotated to more specific terms (30):
- CTDNEP1 (CTD nuclear envelope phosphatase 1)
- NSD2 (nuclear receptor binding SET domain protein 2)
- KBTBD4 (kelch repeat and BTB domain containing 4)
- FBXW7 (F-box and WD repeat domain containing 7)
- ZIC1 (Zic family zinc finger 1)
- PTEN (phosphatase and tensin homolog)
- PIK3CA (phosphatidylinositol-4,5-bisphosphate 3-kinase catalytic subunit alpha)
- CHD7 (chromodomain helicase DNA binding protein 7)
- RAD21 (RAD21 cohesin complex component)
- KMT2A (lysine methyltransferase 2A)
- CIC (capicua transcriptional repressor)
- EZH2 (enhancer of zeste 2 polycomb repressive complex 2 subunit)
- KMT2C (lysine methyltransferase 2C)
- CSNK2B (casein kinase 2 beta)
- TERT (telomerase reverse transcriptase)
- KDM5C (lysine demethylase 5C)
- KDM6A (lysine demethylase 6A)
- KMT2D (lysine methyltransferase 2D)
- KDM3B (lysine demethylase 3B)
- ARID2 (AT-rich interaction domain 2)
- MSH6 (mutS homolog 6)
- RAC1 (Rac family small GTPase 1)
- GLI2 (GLI family zinc finger 2)
- GPS2 (G protein pathway suppressor 2)
- DNMT3A (DNA methyltransferase 3 alpha)
- AKT1 (AKT serine/threonine kinase 1)
- SMARCE1 (SWI/SNF related BAF chromatin remodeling complex subunit E1)
- TBR1 (T-box brain transcription factor 1)
- NRAS (NRAS proto-oncogene, GTPase)
- CREBBP (CREB binding lysine acetyltransferase)

Identifier: DOID:0050902
Synonyms: brain medulloblastoma; circumscribed arachnoidal cerebellar sarcoma; CNS PNET; CPNET; desmoplastic medulloblastoma; desmoplastic medulloblastomas
Parent terms: is a infratentorial cancer; is a Primitive Neuroectodermal Tumors
Child terms with annotated genes: cerebellar medulloblastoma (1); medulloblastoma WNT activated (22); medulloblastoma SHH activated (14); medulloblastoma non-WNT/non-SHH (19); desmoplastic/nodular medulloblastoma (2)
